# LYCOPENE

Organism: Homo sapiens
Source: Harmonizome dataset DGIdb Drug Targets 2026
Set type: drug
Association: protein-drug associations by data aggregation and curation
Measurement: association by data aggregation

An acyclic carotene commonly obtained from tomatoes and other red fruits. (Chemical Entities of Biological Interest Ontology, CHEBI_15948)

Genes (8):
- NME1 (NME/NM23 nucleoside diphosphate kinase 1)
- CYP7B1 (cytochrome P450 family 7 subfamily B member 1)
- PTH (parathyroid hormone)
- RARA (retinoic acid receptor alpha)
- GSTP1 (glutathione S-transferase pi 1)
- GMNN (geminin DNA replication inhibitor)
- EHMT2 (euchromatic histone lysine methyltransferase 2)
- NFE2L2 (NFE2 like bZIP transcription factor 2)

Link: https://dgidb.org/results?searchType=drug&searchTerms=LYCOPENE
